Set: Color vision defect
Species: Homo sapiens
Database: Enrichr library DisGeNET
Set type: genes associated with a disease
Resource: https://www.disgenet.org

Genes (48):
- AIPL1 (AIP like 1 HSP90 co-chaperone)
- GNAT2 (G protein subunit alpha transducin 2)
- RPGR (retinitis pigmentosa GTPase regulator)
- CRX (cone-rod homeobox)
- CNGA3 (cyclic nucleotide gated channel subunit alpha 3)
- RLBP1 (retinaldehyde binding protein 1)
- OFD1 (OFD1 centriole and centriolar satellite protein)
- RIMS1 (regulating synaptic membrane exocytosis 1)
- UNC119 (unc-119 lipid binding chaperone)
- DRAM2 (DNA damage regulated autophagy modulator 2)
- DYRK3 (dual specificity tyrosine phosphorylation regulated kinase 3)
- IMPG2 (interphotoreceptor matrix proteoglycan 2)
- AMN (amnion associated transmembrane protein)
- GUCY2D (guanylate cyclase 2D, retinal)
- POC1B (POC1 centriolar protein B)
- ELOVL4 (ELOVL fatty acid elongase 4)
- CFAP418 (cilia and flagella associated protein 418)
- OPA1 (OPA1 mitochondrial dynamin like GTPase)
- MFN2 (mitofusin 2)
- IMPG1 (interphotoreceptor matrix proteoglycan 1)
- GUCA1A (guanylate cyclase activator 1A)
- PDE6C (phosphodiesterase 6C)
- ADAM9 (ADAM metallopeptidase domain 9)
- IK (IK cytokine)
- PCYT1A (phosphate cytidylyltransferase 1A, choline)
- RAX2 (retina and anterior neural fold homeobox 2)
- CNNM4 (cyclin and CBS domain divalent metal cation transport mediator 4)
- SEMA4A (semaphorin 4A)
- CDHR1 (cadherin related family member 1)
- PITPNM3 (PITPNM family member 3)
- TULP1 (TUB like protein 1)
- MYP1 (myopia 1 (X-linked))
- ABCA4 (ATP binding cassette subfamily A member 4)
- OPN1LW (opsin 1, long wave sensitive)
- ATF6 (activating transcription factor 6)
- NR2E3 (nuclear receptor subfamily 2 group E member 3)
- BEST1 (bestrophin 1)
- PRPH2 (peripherin 2)
- TTLL5 (tubulin tyrosine ligase like 5)
- RPGRIP1 (RPGR interacting protein 1)
- OPN1SW (opsin 1, short wave sensitive)
- PDE6H (phosphodiesterase 6H)
- OPN1MW (opsin 1, medium wave sensitive)
- PROM1 (prominin 1)
- CNGB3 (cyclic nucleotide gated channel subunit beta 3)
- CACNA2D4 (calcium voltage-gated channel auxiliary subunit alpha2delta 4)
- CACNA1F (calcium voltage-gated channel subunit alpha1 F)
- RAB28 (RAB28, member RAS oncogene family)
